Welander Distal Myopathy, Swedish Type
Homo sapiens, Rat Genome Database disease ontology annotations

Identifier: DOID:9008982
Synonyms: Distal myopathy, Swedish; Distal myopathy, Swedish type; MUSCULAR DYSTROPHY, DISTAL, LATE-ONSET, AUTOSOMAL DOMINANT; WDM; WELANDER DISTAL MYOPATHY
Parent terms: is a distal myopathy
Evidence codes: EXP inferred from experiment; IAGP association of genotype and phenotype

Genes annotated directly (1):
- TIA1 (TIA1 cytotoxic granule associated RNA binding protein): EXP from CTD; IAGP from OMIM; IAGP from ClinVar PMID:16199547; 4 more
